Gene group: ArfGEF family (ARFGEF)
Species: Homo sapiens
Database: HGNC gene groups
Identifier: HGNC group 1947
Parent terms: subgroup of Sec7 family

Members (3):
- ARFGEF1 (ARF guanine nucleotide exchange factor 1)
- ARFGEF2 (ARF guanine nucleotide exchange factor 2)
- ARFGEF3 (ARFGEF family member 3)
